# PSMD1

Organism: Homo sapiens
Source: miEAA, NPInter mature

microRNAs (11):
hsa-miR-1179, hsa-miR-1180-3p, hsa-miR-149-3p, hsa-miR-216b-5p, hsa-miR-223-3p, hsa-miR-296-3p, hsa-miR-3116, hsa-miR-331-3p, hsa-miR-346, hsa-miR-370-3p, hsa-miR-769-3p
